# Culler-Jones syndrome

Organism: Xenopus laevis
Source: Alliance of Genome Resources disease annotations
Evidence codes: IEA electronic annotation

A syndrome that is characterized by hypopituitarism (mainly growth hormone deficiency), and/or postaxial polydactyly and has material basis in autosomal dominant heterozygous mutation in the GLI2 gene on chromosome 2q14. Midline facial defects and developmental delay can also be seen. The condition shows incomplete penetrance and high variable expressivity.

Associated genes (2):
- gli2.L (GLI family zinc finger 2 L homeolog): implicated via orthology, IEA based on GLI2 (Hsa)
- gli2.S (GLI family zinc finger 2 S homeolog): implicated via orthology, IEA based on GLI2 (Hsa)

Identifier: DOID:0080328
Synonyms: CJS; Pallister-Hall syndrome 2; PHS2; POSTAXIAL POLYDACTYLY-ANTERIOR PITUITARY ANOMALIES-FACIAL DYSMORPHISM SYNDROME
Parent terms: is a autosomal dominant disease; is a polydactyly; is a Pallister-Hall syndrome; is a hypopituitarism
